Organism: Homo sapiens
Source: Human Phenotype Ontology gene annotations

Genes with this phenotype in their diseases (1):
- SLC6A8 (solute carrier family 6 member 8): creatine transporter deficiency (OMIM:300352)

Phenotype: Elevated urinary creatine/creatinine ratio
The ratio of creatine to creatinine concentration in the urine is above the upper limit of normal.
Identifier: HP:6000127
Synonyms: Increased urine Cr/Crn ratio
Parent terms: is a Abnormal urine metabolite level
